# Muscle-mesenchymal stem cell

Organism: Homo sapiens
Source: Harmonizome dataset Tabula Sapiens Gene-Cell Associations
Set type: cell type
Association: gene-cell type associations by differential expression of gene across cell types
Measurement: gene expression by RNA-seq

mesenchymal stem cell from muscle associated with CL_0000134 (Tabula Sapiens)

Genes (100):
HSPA1B, KIAA0040, DNAJB1, DOCK5, HSPA1A, CCNG2, MYC, EGR1, PCDH9, LSMEM1, ADARB1, PPM1L, CBLB, SPATA6, FOXO3, STXBP6, SLC19A2, THBS4, BAG3, ZFHX3, KLF9, HMCN2, RAB30, BMP4, SMOC2,
SOCS3, ARID5B, MTSS1, CHST7, KLHL26, ATF5, ATP6V1E2, LAMB1, KITLG, GADD45B, GREB1L, APOD, PID1, MANEA, ZBTB16, CYGB, FOXO1, SLC44A1, RGMA, SCN7A, SMIM3, NOVA1, SPRY2, SASH1, CEBPD,
DNAJC27, MAMDC2, SPRED2, RNF112, ZFP36, AASS, JADE1, CRISPLD2, LAMC1, SYTL4, SNTB2, GEM, MOB3B, VIM, GFRA1, CYTH3, OPHN1, HSPH1, XYLT1, PNRC1, NFIA, PLXDC1, MFGE8, SH3D19, GPSM2,
EGFR, PLAGL1, FAM110B, FAM162B, ITPRIPL2, CEP126, RNF144A, GAS6, INTS6, ARL13B, ANGPTL1, TNS2, GPX3, TGFBR3, KDSR, CEBPB, PDE1A, HSP90AA1, MYLIP, ZBTB20, NUP210L, NFIL3, TCF7L2, WASF3, LRP1B
